Organism: Homo sapiens
Source: DSigDB
Evidence: PubChem bioassay activity

Targets (1):
- RNASEH1 (ribonuclease H1)

Compound: HEMATOPORPHYRIN
